Organism: Homo sapiens
Source: DSigDB
Evidence: PubChem bioassay activity

Targets (3):
- AHR (aryl hydrocarbon receptor): Potency 30.14 uM; AhR Potency (uM) 47.7687 uM
- CYP3A4 (cytochrome P450 family 3 subfamily A member 4): Potency 25.1189 uM
- PLCB3 (phospholipase C beta 3)

Compound: 4,4'-Methylenedianiline
